# mesodermal cell

Organism: Danio rerio
Source: FishEnrichr library Anatomy GeneRIF Predicted zscore
Set type: genes predicted for the term from their co-expression with genes already linked to it

Genes (57):
- sfrp1a (secreted frizzled-related protein 1a)
- gbx1 (gastrulation brain homeobox 1)
- sox11a (SRY-box transcription factor 11a)
- vgll4l (vestigial like 4 like)
- cyp26a1 (cytochrome P450 family 26 subfamily A member 1)
- gpc4 (glypican 4)
- sae1 (SUMO1 activating enzyme subunit 1)
- brd2a (bromodomain containing 2a)
- gsc (goosecoid)
- chd7 (chromodomain helicase DNA binding protein 7)
- mych (myelocytomatosis oncogene homolog)
- her5 (hairy-related 5)
- akap12b (A-kinase anchoring protein 12b)
- gdf3 (growth differentiation factor 3)
- her7 (hairy and enhancer of split related-7)
- foxi1 (forkhead box i1)
- snai1a (snail family zinc finger 1a)
- smo (smoothened, frizzled class receptor)
- snw1 (SNW domain containing 1)
- tbxta (T-box transcription factor Ta)
- sall4 (spalt-like transcription factor 4)
- ddx27 (DEAD-box helicase 27)
- eve1 (even-skipped-like1)
- tdgf1 (teratocarcinoma-derived growth factor 1)
- tbx16 (T-box transcription factor 16)
- has2 (hyaluronan synthase 2)
- sox11b (SRY-box transcription factor 11b)
- smarca4a (SWI/SNF related BAF chromatin remodeling complex subunit ATPase 4a)
- vox (ventral homeobox)
- pbx4 (pre-B-cell leukemia transcription factor 4)
- bmp2b (bone morphogenetic protein 2b)
- hdac1 (histone deacetylase 1)
- etv5b (ETS variant transcription factor 5b)
- sox3 (SRY-box transcription factor 3)
- itga5 (integrin subunit alpha 5)
- apela (apelin receptor early endogenous ligand)
- pnrc2 (proline-rich nuclear receptor coactivator 2)
- cdx4 (caudal type homeobox 4)
- cxcr4a (C-X-C motif chemokine receptor 4a)
- stm (starmaker)
- her1 (hairy-related 1)
- vrtn (vertebrae development associated)
- dvl2 (dishevelled segment polarity protein 2)
- ctcf (CCCTC-binding factor (zinc finger protein))
- fbl (fibrillarin rRNA 2'-O-methyltransferase)
- rac1a (Rac family small GTPase 1a)
- rbmx (RNA binding motif protein X-linked)
- pou5f3 (POU domain, class 5, transcription factor 3)
- ccnd1 (cyclin D1)
- atp2b1a (ATPase plasma membrane Ca2+ transporting 1a)
- fgf3 (fibroblast growth factor 3)
- etv4 (ETS variant transcription factor 4)
- bmp4 (bone morphogenetic protein 4)
- tp53 (tumor protein p53)
- fzd7b (frizzled class receptor 7b)
- ddx39ab (DExD-box helicase 39Ab)
- wnt8-2 (protein Wnt-8a ORF2)
